Organism: Homo sapiens
Source: CellMarker 2.0
Tissue: Liver
Condition: normal

Marker genes (5):
- CD69 (CD69 molecule): experiment (PMID 30487267)
- ITGAE (integrin subunit alpha E): reported as CD103; experiment (PMID 30487267)
- CD8A (CD8 subunit alpha): reported as CD8; experiment (PMID 27781378, 34986867, 35361683)
- CD3: experiment (PMID 27781378)
- CD3D (CD3 delta subunit of T-cell receptor complex): experiment (PMID 35361683)

Cell type: CD8+ T cell, Liver
Cell Ontology: CL:0000625
Papers: Mass cytometry reveals a distinct immunoprofile of operational tolerance in pediatric liver transplantation. Pediatric transplantation 2016 (PMID 27781378) | Fine needle aspirates comprehensively sample intrahepatic immunity. Gut 2019 (PMID 30487267) | Hepatocellular carcinoma patients with high circulating cytotoxic T cells and intra-tumoral immune signature benefit from pembrolizumab: results from a single-arm phase 2 trial. Genome medicine 2022 (PMID 34986867) | Single-cell RNA sequencing reveals intrahepatic and peripheral immune characteristics related to disease phases in HBV-infected patients. Gut 2022 (PMID 35361683)
